Organism: Homo sapiens
Source: Alliance of Genome Resources disease annotations
Evidence codes: IAGP association of genotype and phenotype

Associated genes (1):
- ADAMTS2 (ADAM metallopeptidase with thrombospondin type 1 motif 2): implicated, IAGP PMID:15373769; IAGP

Disease: Ehlers-Danlos syndrome dermatosparaxis type
An Ehlers-Danlos syndrome that is characterized by severe skin fragility, sagging, redundant skin and that has material basis in mutation in the gene encoding the procollagen protease ADAMTS2 on chromosome 5q35.
Identifier: DOID:0080733
Synonyms: ADAMTS2-RELATED CONDITION; dermatosparaxis; EDS7C; EDS VIIC; Ehlers-Danlos syndrome type VII, autosomal recessive
Parent terms: is a autosomal recessive disease; is a Ehlers-Danlos Syndrome Type 7
